MGLL (Homo sapiens): relations recorded in MSigDB transcription factor motif sets

MGLL has its expression controlled by CDC5L; CEBPG; EGR1; EGR2; EGR3; ETS2; FOXA1; FOXF2; FOXJ1; FOXJ2; FOXL1; FOXO1; FOXO4; GTF3A; HIF1A; HMGA1; HSF1; MAF; MECOM; MEF2A; MEIS1; MTF1; MYB; NHLH1; NKX2-1.
MGLL has its expression controlled by PAX2; POU3F1; POU3F2; REPIN1; TEAD1; ZEB1.